Organism: Canis lupus familiaris
Source: Gene Ontology annotations
Aspect: molecular function
Evidence codes: IBA biological aspect of ancestor; IEA electronic annotation

Genes annotated directly (4):
- ERI1 (exoribonuclease 1): enables, IEA; IBA
- ERI2 (ERI1 exoribonuclease family member 2): enables, IEA; IBA
- EXOSC10 (exosome component 10): enables, IEA; IBA
- SUPV3L1 (Suv3 like RNA helicase): contributes to, IEA

Genes annotated directly: enables, IEA (17):
CNOT7 ERI3 TOE1 USB1 CNOT6L DIS3L2 NOCT PAN2 REXO2 PARN ISG20L2 POLRMT CNOT6 PDE12 ISG20 ANGEL1 ANGEL2

Genes annotated directly: enables, IBA; IEA (5):
- DIS3 (DIS3 homolog, exosome endoribonuclease and 3'-5' exoribonuclease)
- EXD2
- DIS3L (DIS3 like exosome 3'-5' exoribonuclease)
- PNPT1 (polyribonucleotide nucleotidyltransferase 1)
- PNLDC1

Further genes annotated to more specific terms (2):
CNOT1, CNOT8

GO term: 3'-5'-RNA exonuclease activity
Catalysis of the sequential cleavage of mononucleotides from a free 3' terminus of an RNA molecule.
Identifier: GO:0000175
Synonyms: 3'-5' exoribonuclease activity; 3'-5'-exoribonuclease activity
Parent terms: is a 3'-5' exonuclease activity; is a RNA exonuclease activity, producing 5'-phosphomonoesters
Child terms with annotated genes: poly(A)-specific ribonuclease activity (10); exoribonuclease II activity (2); poly(U)-specific exoribonuclease activity, producing 3' uridine cyclic phosphate ends (1)
